DEMECLOCYCLINE HYDROCHLORIDE
Homo sapiens, DSigDB

Evidence: approved drug, PubChem bioassay activity

Targets (22):
- BAZ2B (bromodomain adjacent to zinc finger domain 2B): Potency 10.0 uM
- CACNA1B (calcium voltage-gated channel subunit alpha1 B)
- CASP6 (caspase 6)
- DRD1 (dopamine receptor D1)
- ESR1 (estrogen receptor 1)
- ESR2 (estrogen receptor 2)
- GSTO1 (glutathione S-transferase omega 1)
- HTT (huntingtin)
- MBD2 (methyl-CpG binding domain protein 2)
- NLRP1 (NLR family pyrin domain containing 1)
- PLA2G7 (phospholipase A2 group VII)
- POLB (DNA polymerase beta): Potency 8.9125 uM
- POLK (DNA polymerase kappa): Potency 89.1251 uM
- PRMT1 (protein arginine methyltransferase 1)
- PSIP1 (PC4 and SRSF1 interacting protein 1)
- SAE1 (SUMO1 activating enzyme subunit 1)
- TDP1 (tyrosyl-DNA phosphodiesterase 1): Potency 16.3601 uM
- TRA (T cell receptor alpha locus)
- UBA2 (ubiquitin like modifier activating enzyme 2)
- UBE2I (ubiquitin conjugating enzyme E2 I)
- UHRF1 (ubiquitin like with PHD and ring finger domains 1)
- VCP (valosin containing protein)
